Organism: Homo sapiens
Source: Harmonizome dataset GO Cellular Component Annotations 2015
Set type: cellular component

Genes (17):
ANTXR1 ARF6 DMD FZD9 GAP43 ITGA3 ITGAV ITGB3 MYO10 NF2 PALM PDPN SYNE2 TBC1D10C TTYH1 UTRN VASP

Gene list: filopodium membrane
The portion of the plasma membrane surrounding a filopodium. (Gene Ontology, GO_0031527)
Link: http://amigo.geneontology.org/amigo/term/GO:0031527
